# twitcher WBPhenotype:0000422

Organism: Caenorhabditis elegans
Source: WormEnrichr library Phenotypes WormBase 2018
Set type: genes associated with a phenotype

Genes (11):
unc-43, let-59, lev-11, tra-3, let-60, unc-22, let-51, let-58, let-56, let-52, unc-54
